SSX family (SSX)
Homo sapiens, HGNC gene groups

References: PMID:21880588.

Identifier: HGNC group 1833

Members (21):
- SSX16P (SSX family member 16, pseudogene)
- SSX19P (SSX family member 19, pseudogene)
- SSX21P (SSX family member 21, pseudogene)
- SSX4B (SSX family member 4B)
- SSX18P (SSX family member 18, pseudogene)
- SSX6P (SSX family member 6, pseudogene)
- SSX13P (SSX family member 13, pseudogene)
- SSX1 (SSX family member 1)
- SSX2B (SSX family member 2B)
- SSX8P (SSX family member 8, pseudogene)
- SSX4 (SSX family member 4)
- SSX14P (SSX family member 14, pseudogene)
- SSX3 (SSX family member 3)
- SSX17P (SSX family member 17, pseudogene)
- SSX7 (SSX family member 7)
- SSX9P (SSX family member 9, pseudogene)
- SSX2 (SSX family member 2)
- SSX11P (SSX family member 11, pseudogene)
- SSX20P (SSX family member 20, pseudogene)
- SSX5 (SSX family member 5)
- SSX15P (SSX family member 15, pseudogene)
